RNA polymerase I preinitiation complex assembly
Gallus gallus, Gene Ontology annotations

The formation of a large multiprotein-DNA complex that self-assembles on gene promoter through the sequential recruitment of the general initiation factors that compose the preinitiation complex (PIC) (which includes including UBF, SL1, RRN3 and TBP in human). The PIC engages RNA polymerase I on its DNA template strand and sparks polymerization of the first few RNA nucleotides.

Identifier: GO:0001188
Synonyms: RNA polymerase I transcriptional preinitiation complex assembly
Parent terms: is a transcription preinitiation complex assembly; part of transcription initiation at RNA polymerase I promoter
Aspect: biological process
Evidence codes: IBA biological aspect of ancestor; IEA electronic annotation; ISS sequence or structural similarity

Genes annotated directly (2):
- POLR1E (RNA polymerase I subunit E): involved in, IBA
- TAF1B (TATA-box binding protein associated factor, RNA polymerase I subunit B): involved in, IEA; ISS

Genes annotated directly: involved in, IEA (6):
- RRN3 (RRN3 homolog, RNA polymerase I transcription factor)
- SMARCA4 (SWI/SNF related, matrix associated, actin dependent regulator of chromatin, subfamily a, member 4)
- SMARCB1 (SWI/SNF related, matrix associated, actin dependent regulator of chromatin, subfamily b, member 1)
- TAF1C (TATA-box binding protein associated factor, RNA polymerase I subunit C)
- TBP (TATA-box binding protein)
- UBTF (upstream binding transcription factor, RNA polymerase I)
